Phenotype: paraxial mesoderm
Species: Danio rerio
Database: ZFIN single-gene phenotypes, by affected structure or process
Description: Mesoderm which is lateral to the neural tube on both sides.
Identifier: ZFA:0000255
Parent terms: is a mesoderm; is a trunk mesenchyme
Child terms with annotated genes: segmental plate (43)
Aspect: zebrafish anatomy

Genes whose perturbation gives this phenotype (25):
- dnaaf11 (dynein axonemal assembly factor 11): (mesodermal cell disoriented) AB/TU + MO1-dnaaf11 ZDB-PUB-080616-15; (increased width) AB/TU + MO1-dnaaf11 ZDB-PUB-080616-15
- noto (notochord homeobox): (left side fused with paraxial mesoderm right side) WT + MO2-noto ZDB-PUB-101222-49; (increased area) WT + MO2-noto ZDB-PUB-101222-49
- tbx16 (T-box transcription factor 16): (disorganized) tbx16<b104/b104> ZDB-PUB-070912-10; (decreased amount) tbx16<b104/b104> ZDB-PUB-100929-5; (morphology) tbx16<tm41/tm41> ZDB-PUB-970210-13; 3 more
- mespbb (mesoderm posterior bb): (increased distribution) WT + MO1-mespbb + MO4-tp53 ZDB-PUB-150301-4; (increased amount) WT + MO1-mespbb + MO4-tp53 ZDB-PUB-150301-4
- foxc1a (forkhead box C1a): (Notch signaling pathway decreased process quality) foxc1a<nju18/nju18> ZDB-PUB-150301-7; (fibroblast growth factor receptor signaling pathway decreased process quality) foxc1a<nju18/nju18> ZDB-PUB-150301-7
- ripply1 (ripply transcriptional repressor 1): (spatial pattern) ripply1<sud101/sud101> ZDB-PUB-180609-15; (increased amount) WT + MO1-ripply1 + MO4-tp53 ZDB-PUB-150301-4; (increased distribution) ripply1<sud101/sud101> ZDB-PUB-180609-15; 2 more
- bmp2b (bone morphogenetic protein 2b): (morphology) bmp2b<tc300a/tc300a> (TU) ZDB-PUB-970210-13; (morphology) bmp2b<ta72a/ta72a> (TU) ZDB-PUB-970210-13; (anterior-posterior axis decreased length) bmp2b<tc300a/tc300a> (TU) ZDB-PUB-970210-7; 1 more
- dkk1b (dickkopf WNT signaling pathway inhibitor 1b): (plasma membrane increased amount) ml1Tg/ml1Tg + MO3-dkk1b ZDB-PUB-191202-3
- socs4 (suppressor of cytokine signaling 4): (spatial pattern) WT + MO1-socs4 ZDB-PUB-220226-8
- def6a (DEF6 guanine nucleotide exchange factor a): (adaxial cell increased distance paraxial mesoderm adaxial cell) WT + MO2-def6a ZDB-PUB-111115-2
- cthrc1a (collagen triple helix repeat containing 1a): (condensed) AB + MO1-cthrc1a ZDB-PUB-190512-8
- vangl2 (VANGL planar cell polarity protein 2): (decreased length) vangl2<tk50f/tk50f> ZDB-PUB-970210-12; (decreased length) vangl2<tc240/tc240> ZDB-PUB-970210-12; (increased width) WT + MO1-vangl2 ZDB-PUB-071210-3
- bmp7a (bone morphogenetic protein 7a): (morphology) bmp7a<ty68a/ty68a> ZDB-PUB-970210-13; (has extra parts of type adaxial cell) bmp7a<ty68a/ty68a> ZDB-PUB-970210-7; (anterior-posterior axis decreased length) bmp7a<ty68a/ty68a> ZDB-PUB-970210-7
- cygb1 (cytoglobin 1): (anterior region decreased distribution) RW + MO2-cygb1 ZDB-PUB-201229-21; (anterior region decreased distribution) RW + MO1-cygb1 ZDB-PUB-201229-21
- tbx6 (T-box transcription factor 6): (medial region spatial pattern) tbx6<te314a/te314a> ZDB-PUB-110204-1; (decreased amount) tbx6<sud102/sud102> ZDB-PUB-190826-12; (medial region spatial pattern) tbx6<ti1/ti1> ZDB-PUB-110204-1; 2 more
- ctnnd1 (catenin delta 1): (anatomical compartment boundary distributed) WT + MO3-ctnnd1 ZDB-PUB-120823-4; (anatomical compartment boundary disorganized) WT + MO3-ctnnd1 ZDB-PUB-120823-4
- cdx4 (caudal type homeobox 4): (anterior margin decreased distribution) cdx4<hi2188aTg/hi2188aTg> ZDB-PUB-150904-2; (anterior margin spatial pattern) cdx4<hi2188aTg/hi2188aTg> ZDB-PUB-150904-2; (decreased distribution) cdx4<hi2188aTg/hi2188aTg> ZDB-PUB-150904-2; 1 more
- lef1 (lymphoid enhancer binding factor 1): (decreased size) WT + MO1-lef1 ZDB-PUB-020115-2
- ctsba (cathepsin Ba): (spatial pattern) ctsba<p24bdth/+> (TL) ZDB-PUB-160220-5
- cdh2 (cadherin 2, type 1, N-cadherin (neuronal)): (disorganized) cdh2<tb8/tb8> ZDB-PUB-070912-10; (mesodermal cell spherical) cdh2<tb8/tb8> ZDB-PUB-070912-10; (increased width) cdh2<p79emcf/p79emcf> ZDB-PUB-071210-3; 2 more
- lurap1 (leucine rich adaptor protein 1): (condensed) lurap1<sdu20/sdu20> ZDB-PUB-171109-4; (increased width) lurap1<sdu20/sdu20> ZDB-PUB-171109-4
- foxa3 (forkhead box A3): (increased area) WT + MO1-foxa3 + MO2-foxa3 ZDB-PUB-101222-49
- cspg4 (chondroitin sulfate proteoglycan 4): (spatial pattern) AB + MO1-cspg4 ZDB-PUB-200403-244
- smad5 (SMAD family member 5): (morphology) smad5<tc227a/tc227a> (TU) ZDB-PUB-970210-13; (morphology) smad5<dti216c/dti216c> (TU) ZDB-PUB-970210-13; (morphology) smad5<dtc24/dtc24> (TU) ZDB-PUB-970210-13; 4 more
- ipo8 (importin 8): (spatial pattern) ipo8<idv8/idv8> (TU) ZDB-PUB-210520-9

Further genes annotated to more specific terms (35):
cdkn1ca, smo, tnpo1, churc1, gon4lb, mastl, elp3, msgn1, eaf1, pnrc2, cdh15, dyrk3, ift38, greb1, prr7, tbxta, lpin1a, itga5, prickle1a, fgf8a, snai1a, zeb2a, ctnnb2, ube2d2, coasy,
shha, cap1, eaf2, npc1, qkia, gpc4, gli2a, ppp1r12a, lbx2, myo1g
